6-bromo-N-(3-chlorophenyl)quinazolin-4-amine
Homo sapiens, DSigDB

Evidence: ChEMBL activity

Targets (5):
- CYP2C9 (cytochrome P450 family 2 subfamily C member 9): AC50 14125.4 nM
- HTT (huntingtin): Potency 11220.2 nM
- CYP1A2 (cytochrome P450 family 1 subfamily A member 2): AC50 562.34 nM
- CYP2C19 (cytochrome P450 family 2 subfamily C member 19): AC50 5011.87 nM
- CYP3A4 (cytochrome P450 family 3 subfamily A member 4): AC50 14125.4 nM
